Transcription factor: ZNF227 (zinc finger protein 227)
Species: Homo sapiens
Database: ChEA3 tissue library, muscle
Content: genes co-expressed with the factor in samples of this tissue

Co-expressed genes (300):
CWF19L2, ZNF484, PIBF1, TRIM13, ZNF277, ZNF638, NEK1, TBC1D23, BROX, METTL14, CRNKL1, ZNF197, ZFP30, ERCC6L2, PMS1, PHF3, PPP4R3B, ZNF790, CEP295, TRIP11, ODR4, LTN1, RSBN1, TENT2, CEP57L1,
RP11-449H3.3, TGS1, GALK2, CENPC, GDAP2, ZNF510, ZNF570, ZNF805, ZNF148, LIN7C, ATF2, SRFBP1, CEP83, SDCCAG8, ZNF221, FBXO8, ANKRD13C, KDM5A, ZNF81, CYP20A1, VCPIP1, HELQ, ZNF451, FOXN2, MLH3,
MSH3, SMU1, SBNO1, CEP192, CDC5L, FGFR1OP2, ZNF226, ZNF644, ZZZ3, FSBP, SEPSECS, CEP162, ZNF420, ARID4B, NPAT, ZNF35, WRN, CTD-2245F17.3, CREBRF, PTAR1, RELCH, SRBD1, ZNF566, CDC40, SYCP3,
NSUN3, TRMT5, H4C16, ZNF350, CEP44, MAP3K2, ZNF235, AHCTF1, RO60, TRPM7, DMXL1, FBXO38, POLK, FNIP1, SKIC3, CCDC66, KLHL28, ZNF417, APPBP2, ZNF606, STAG1, PPWD1, HELZ, G2E3, SPAST,
BCLAF1, ZNF669, ZNF112, RLF, CHD9, PCF11, ARFGEF1, CHM, ERBIN, CEP97, DENND4C, CPLANE1, MGA, ATM, PGGT1B, PPIL4, ESCO1, FANCM, FAM204A, MFSD8, DCUN1D1, GPATCH2, KIAA1586, CSPP1, BRWD1,
FRS2, TRAF6, SENP5, CDK13, TLK2, MIER1, ZNF461, SPICE1, ZBTB11, SLU7, TPR, ZBTB35, NOC3L, WDR70, APLF, SPATA7, RAPGEF6, ARHGAP5, ZNF14, METTL15, UBE2W, ZNF721, ZNF615, ZCCHC7, PMS2,
TOPORS, VPS8, CLHC1, ZNF649, ZFX, PRMT9, DCLRE1C, RANBP2, BIRC6, ZBTB41, ANKRD36, PPP6R3, RBBP5, ZNF292, AL109923.1, ZNF136, TVP23C, SWT1, MYNN, TCP11L2, BDP1, PIK3C3, ZNF573, RBM41, PHIP,
RBM14-RBM4, ZNF624, KRIT1, BLTP3B, XRN1, ANKRD36C, RSBN1L, ZNF487, MKLN1, TRMT11, MAP4K3, NSMCE2, TBL1XR1, R3HCC1L, CTDSPL2, ZNF791, NUP54, VPS13C, RP11-705C15.2, RB1CC1, ZRANB3, LPAR6, CCNT1, RBAK, ZNF586,
ATR, ANKAR, ZBTB24, ANKRD36B, ZNF569, TBCCD1, RTTN, MTREX, MYO9A, CEBPZ, CWC22, HCFC2, NSUN6, LCORL, ZNF836, RBMS3, PRPF3, PIKFYVE, RPL12P24, NBAS, AASDH, ZNF284, SETX, RUFY2, TOR1AIP2,
RNF169, KCNAB1, CREB1, ARID4A, THOC1, ZBED6, APC, ZNF250, SMC5, MITD1, PURA, TASOR, ZNF121, ZNF782, PIK3R4, IFT88, ZNF184, USP34, POMK, LRRC37A3, ZNF44, ZNF543, CETN3, ZNF17, ZNF595,
SCAF8, SCFD1, ZNF776, PAPOLG, METTL25, NBEAL1, LNPK, WAPL, USP45, AFG2A, ZNF143, PLEKHA3, CCDC186, MAN1A2, ATRX, PRIMPOL, RFC1, ITCH, AHI1, ALMS1, SENP6, CTD-3092A11.1, SCLT1, RSRC1, INTS2,
CEP350, HDAC8, AQR, PHF14, LEMD3, CEP85L, WDR33, ZNF264, PIK3CA, SPG11, ZNF800, NEMF, ZNF234, RICTOR, CNOT2, BAG4, FBXL4, ZNF772, TRAPPC11, RPP30, ZNF441, H2BC18, THADA, GPBP1, DYNC2H1
